Organism: Mus musculus
Source: Gene Ontology annotations
Aspect: biological process
Evidence codes: IBA biological aspect of ancestor; IDA direct assay; IEA electronic annotation; IEP expression pattern; IMP mutant phenotype; ISO sequence orthology

Genes annotated directly (15):
- Arhgdia (Rho GDP dissociation inhibitor alpha): involved in, IDA (occurs in Schaffer collateral - CA1 synapse) PMID:18829665; IMP (occurs in Schaffer collateral - CA1 synapse) PMID:18829665
- Bsn (bassoon): involved in, IDA (occurs in glutamatergic synapse; occurs in cerebellum) PMID:21092860; IMP (occurs in glutamatergic synapse; occurs in cerebellum) PMID:21092860
- C9orf72 (C9orf72, member of C9orf72-SMCR8 complex): involved in, IDA (occurs in hippocampal formation) PMID:35876881
- Casp3 (caspase 3): involved in, IDA (occurs in hippocampal formation) PMID:33303681; IMP (occurs in hippocampal formation) PMID:33303681
- Dnajc5 (DnaJ heat shock protein family (Hsp40) member C5): involved in, IDA (occurs in neuromuscular junction) PMID:22500637; IEP (occurs in neuromuscular junction) PMID:22500637; IMP (occurs in neuromuscular junction) PMID:22500637; IBA
- Lpar1 (lysophosphatidic acid receptor 1): involved in, ISO; IEA
- Nrxn1 (neurexin I): involved in, IDA (occurs in Schaffer collateral - CA1 synapse) PMID:19822762; IMP (occurs in Schaffer collateral - CA1 synapse) PMID:19822762
- Pls3 (plastin 3 (T-isoform)): involved in, IDA (occurs in neuromuscular junction) PMID:23263861; IMP (occurs in neuromuscular junction) PMID:23263861
- Ppp3r1 (protein phosphatase 3, regulatory subunit B, alpha isoform (calcineurin B, type I)): involved in, IDA (occurs in hippocampal mossy fiber to CA3 synapse) PMID:23825400; IDA (occurs in glutamatergic synapse; occurs in cerebral cortex) PMID:23825400; IDA (occurs in glutamatergic synapse; occurs in hippocampal formation) PMID:23825400; IMP (occurs in hippocampal mossy fiber to CA3 synapse) PMID:23825400; 2 more
- Prkar1b (protein kinase, cAMP dependent regulatory, type I beta): involved in, IDA (occurs in hippocampal mossy fiber to CA3 synapse) PMID:8548807; IMP (occurs in hippocampal mossy fiber to CA3 synapse) PMID:8548807
- Psen1 (presenilin 1): involved in, IDA (occurs in hippocampal formation) PMID:17088253; IMP (occurs in hippocampal formation) PMID:17088253
- Rab3b (RAB3B, member RAS oncogene family): involved in, IEA; ISO
- Rapgef4 (Rap guanine nucleotide exchange factor (GEF) 4): involved in, IDA (occurs in hippocampal mossy fiber to CA3 synapse) PMID:25904804; IMP (occurs in hippocampal mossy fiber to CA3 synapse) PMID:25904804
- Scrn1 (secernin 1): involved in, ISO; IEA
- Syn1 (synapsin I): involved in, IDA (occurs in hippocampal formation) PMID:8794863; IMP (occurs in hippocampal formation) PMID:8794863

Genes annotated directly: involved in, ISO (4):
- Cdk5r1 (cyclin dependent kinase 5, regulatory subunit 1)
- Pld1 (phospholipase D1)
- Snap25 (synaptosomal-associated protein 25)
- Snap29 (synaptosomal-associated protein 29)

Further genes annotated to more specific terms (1):
Slc10a4

GO term: regulation of synaptic vesicle cycle
Any process that modulates the frequency, rate or extent of the synaptic vesicle cycle.
Identifier: GO:0098693
Parent terms: is a regulation of vesicle-mediated transport
Regulates: regulates synaptic vesicle cycle
Child terms with annotated genes: regulation of neurotransmitter loading into synaptic vesicle (1)
